Phenotype: Beta-cell dysfunction
Species: Homo sapiens
Database: Human Phenotype Ontology gene annotations
Identifier: HP:0006279
Parent terms: is a Abnormality of the pancreatic islet cells

Genes with this phenotype in their diseases (1):
- PAX4 (paired box 4): diabetic ketoacidosis (OMIM:612227)
